# female pseudohermaphroditism

Organism: Homo sapiens
Source: Harmonizome dataset HPO Gene-Disease Associations
Set type: phenotype
Association: gene-phenotype associations by mapping disease genes to disease phenotypes
Measurement: association by data aggregation

Hermaphroditism refers to a discrepancy between the morphology of the gonads and that of the external genitalia. In female pseudohermaphroditism, the genotype is female (XX) and the gonads are ovaries, but the external genitalia are virilized. (Human Phenotype Ontology, HP_0010458)

Genes (37):
- GATA4 (GATA binding protein 4)
- PEX11B (peroxisomal biogenesis factor 11 beta)
- SRY (sex determining region Y)
- GRIP1 (glutamate receptor interacting protein 1)
- COX7B (cytochrome c oxidase subunit 7B)
- ORC6 (origin recognition complex subunit 6)
- PEX5 (peroxisomal biogenesis factor 5)
- MAP3K1 (mitogen-activated protein kinase kinase kinase 1)
- WWOX (WW domain containing oxidoreductase)
- PEX14 (peroxisomal biogenesis factor 14)
- WT1 (WT1 transcription factor)
- CCNQ (cyclin Q)
- CD96 (CD96 molecule)
- FRAS1 (Fraser extracellular matrix complex subunit 1)
- PEX12 (peroxisomal biogenesis factor 12)
- PEX3 (peroxisomal biogenesis factor 3)
- AR (androgen receptor)
- PEX10 (peroxisomal biogenesis factor 10)
- ORC1 (origin recognition complex subunit 1)
- PEX6 (peroxisomal biogenesis factor 6)
- PEX19 (peroxisomal biogenesis factor 19)
- INSR (insulin receptor)
- VAMP7 (vesicle associated membrane protein 7)
- CDT1 (chromatin licensing and DNA replication factor 1)
- PEX16 (peroxisomal biogenesis factor 16)
- NR5A1 (nuclear receptor subfamily 5 group A member 1)
- CYP19A1 (cytochrome P450 family 19 subfamily A member 1)
- PEX1 (peroxisomal biogenesis factor 1)
- PEX26 (peroxisomal biogenesis factor 26)
- HCCS (holocytochrome c synthase)
- PEX2 (peroxisomal biogenesis factor 2)
- FREM2 (FRAS1 related extracellular matrix 2)
- PEX13 (peroxisomal biogenesis factor 13)
- ORC4 (origin recognition complex subunit 4)
- UBE3B (ubiquitin protein ligase E3B)
- NR0B1 (nuclear receptor subfamily 0 group B member 1)
- CDC6 (cell division cycle 6)

Link: http://compbio.charite.de/hpoweb/showterm?id=HP:0010458
